Phenotype: abnormal B cell physiology
Species: Mus musculus
Database: Mouse Genome Informatics, Mammalian Phenotype annotations of single-gene genotypes
Description: any functional anomaly of lymphocytes that expresses membrane-bound antibody, and differentiate into antibody-secreting plasma cells and memory cells upon interaction with antigen; B cells are the primary lymphocyte responsible for humoral immunity, and are most effective against extracellular pathogens
Identifier: MP:0002459
Synonyms: B cell dysfunction; B lymphocyte dysfunction; B lymphocyte functional anomalies; B-cell dysfunction
Parent terms: is a abnormal professional antigen presenting cell physiology; is a abnormal lymphocyte physiology
Child terms with annotated genes: abnormal B lymphocyte antigen presentation (2); abnormal immunoglobulin level (510); abnormal class switch recombination (80); abnormal follicular B cell physiology (5); abnormal germinal center B cell physiology (7); abnormal marginal zone B cell physiology (9); abnormal memory B cell physiology (1); abnormal B cell activation (164); abnormal B cell apoptosis (48); abnormal B cell calcium ion homeostasis (14); abnormal B cell migration (13)
Further genes annotated only to more specific terms: 499

Genes whose perturbation gives this phenotype (110):
- Bach2 (BTB and CNC homology, basic leucine zipper transcription factor 2): Bach2<tm1Igar>/Bach2<tm1Igar> PMID:15152264
- Bad (BCL2-associated agonist of cell death): Bad<tm1Sjk>/Bad<tm1Sjk> PMID:12876200
- Bank1 (B cell scaffold protein with ankyrin repeats 1): Bank1<tm1Kuro>/Bank1<tm1Kuro> PMID:16546095
- Bcl2 (B cell leukemia/lymphoma 2): Bcl2<tm2.1Lbox>/Bcl2<+> PMID:21606958; Bcl2<tm2.1Lbox>/Bcl2<tm2.1Lbox> PMID:21606958
- Bcl2l11 (BCL2 like 11): Bcl2l11<tm1Sjk>/Bcl2l11<tm1Sjk> PMID:16055554
- Bcl3 (B cell leukemia/lymphoma 3): Bcl3<tm1Sbn>/Bcl3<tm1Sbn> PMID:24244019
- Bcl6 (B cell leukemia/lymphoma 6): Bcl6<tm1Rdf>/Bcl6<tm1Rdf> PMID:9171827; Bcl6<tm2Rdf>/Bcl6<tm2Rdf> PMID:9171827
- Bst1 (bone marrow stromal cell antigen 1): Bst1<tm1Thir>/Bst1<tm1Thir> PMID:9780166
- Btk (Bruton agammaglobulinemia tyrosine kinase): Btk<xid>/Btk<xid> PMID:805203
- Card11 (caspase recruitment domain family, member 11): Card11<tm1Pngr>/Card11<tm1Pngr> PMID:12818158; Card11<tm1Vmd>/Card11<tm1Vmd> PMID:12867037
- Ccr6 (C-C motif chemokine receptor 6): Ccr6<tm1(EGFP)Irw>/Ccr6<tm1(EGFP)Irw> PMID:17392163
- Cd19 (CD19 antigen): Cd19<tm1(cre)Cgn>/Cd19<tm1(cre)Cgn> PMID:7543183; Cd19<tm1Tft>/Cd19<tm1Tft> PMID:7542548; Cd19<tm1Tft>/Cd19<tm1Tft> PMID:18467694
- Cd22 (CD22 antigen): Cd22<tm1.1(CD22)Lnit>/Cd22<tm1.1(CD22)Lnit> PMID:22965838; Cd22<tm3Lnit>/Cd22<tm3Lnit> PMID:23836650
- Cd53 (CD53 antigen): Cd53<tm1.1Nmg>/Cd53<tm1.1Nmg> PMID:28487417
- Cd6 (CD6 antigen): Cd6<tm1Linf>/Cd6<tm1Linf> PMID:27909060
- Cd79a (CD79A antigen (immunoglobulin-associated alpha)): Cd79a<tm6Cgn>/Cd79a<tm6Cgn> PMID:16860757
- Cd79b (CD79B antigen): Cd79b<tm3Mnz>/Cd79b<tm3Mnz> PMID:15024049
- Chuk (conserved helix-loop-helix ubiquitous kinase): Chuk<tm2Mka>/Chuk<tm2Mka> PMID:16973390; Chuk<tm1Mka>/Chuk<tm1Mka> PMID:16973390
- Ciita (class II transactivator): Ciita<tm1Ccum>/Ciita<tm1Ccum> PMID:15661876
- Cmah (cytidine monophospho-N-acetylneuraminic acid hydroxylase): Cmah<tm1Ykoz>/Cmah<tm1Ykoz> PMID:17296732
- Copg1 (coatomer protein complex, subunit gamma 1): Copg1<em1Geha>/Copg1<em1Geha> PMID:33529166
- Cr2 (complement receptor 2): Cr2<tm2.1(HLA-A)Crr>/Cr2<tm2.1(HLA-A)Crr> PMID:19706534; Cr2<tm1Hmo>/Cr2<tm1Hmo> PMID:19706534
- Ctss (cathepsin S): Ctss<tm1Hap>/Ctss<tm1Hap> PMID:15661938
- Cxcl13 (C-X-C motif chemokine ligand 13): Cxcl13<tm1Cys>/Cxcl13<tm1Cys> PMID:10917533; Cxcl13<tm1Mmi>/Cxcl13<tm1Mmi> PMID:12902460
- Cxcr4 (C-X-C motif chemokine receptor 4): Cxcr4<tm1Yzo>/Cxcr4<tm1Yzo> PMID:21124917; Cxcr4<tm3.1Yzo>/Cxcr4<tm3.1Yzo> PMID:21124917
- Cyld (CYLD lysine 63 deubiquitinase): Cyld<tm1.1Awai>/Cyld<tm1.1Awai> PMID:17923499
- Dock10 (dedicator of cytokinesis 10): Dock10<tm1a(EUCOMM)Hmgu>/Dock10<tm1a(EUCOMM)Hmgu> PMID:27502165
- Dok3 (docking protein 3): Dok3<tm1Kplm>/Dok3<tm1Kplm> PMID:17363732
- Elf1 (E74 like ETS transcription factor 1): Elf1<tm1Jml>/Elf1<tm1Jml> PMID:16002702
- Fgl2 (fibrinogen-like protein 2): Fgl2<tm1Pam>/Fgl2<tm1Pam> PMID:18097026
- Fnip1 (folliculin interacting protein 1): Fnip1<LPAB.1>/Fnip1<LPAB.1> PMID:22608497
- Foxp1 (forkhead box P1): Foxp1<tm1Rao>/Foxp1<tm1Rao> PMID:16819554
- Foxp3 (forkhead box P3): Foxp3<sf>/Y PMID:2053595
- Gimap5 (GTPase, IMAP family member 5): Gimap5<m1Btlr>/Gimap5<m1Btlr> PMID:20190135
- Gpr183 (G protein-coupled receptor 183): Gpr183<tm1.2Rbr>/Gpr183<tm1.2Rbr> PMID:19615922
- Grk6 (G protein-coupled receptor kinase 6): Grk6<tm1.1Mca>/Grk6<tm1.1Mca> PMID:12032308
- H2-Ab1 (histocompatibility 2, class II antigen A, beta 1): H2-Ab1<b-tm1Doi>/H2-Ab1<b-tm1Doi> PMID:1909605; H2-Ab1<b-tm1Gru>/H2-Ab1<b-tm1Gru> PMID:7547694; H2-Ab1<b-tm1Wug>/H2-Ab1<b-tm1Wug> PMID:23772037
- Havcr1 (hepatitis A virus cellular receptor 1): Havcr1<tm1Kuch>/Havcr1<tm1Kuch> PMID:22773818
- Hcls1 (hematopoietic cell specific Lyn substrate 1): Hcls1<tm1Wtn>/Hcls1<tm1Wtn> PMID:7641686; Hcls1<tm2Wtn>/Hcls1<tm2Wtn> PMID:7641686
- Icos (inducible T cell co-stimulator): Icos<tm1Mak>/Icos<tm1Mak> PMID:11343123; Icos<tm1.1Wks>/Icos<tm1.1Wks> PMID:19915142
- Ifng (interferon gamma): Ifng<tm1Ts>/Ifng<tm1Ts> PMID:11067886
- Igh (immunoglobulin heavy chain complex): Igh<tm1Mnz>/Igh<tm1Mnz> PMID:11896394; Igh<tm1Ktom>/Igh<tm1Ktom> PMID:10639146
- Ighd (immunoglobulin heavy constant delta): Ighd<tm1Lam>/Ighd<tm1Lam> PMID:8446604
- Ighg1 (immunoglobulin heavy constant gamma 1 (G1m marker)): Ighg1<tm1Ksho>/Ighg1<tm1Ksho> PMID:9103199; Ighg1<tm1.1Ksho>/Ighg1<tm1.1Ksho> PMID:9103199; Ighg1<tm1.1Ksho>/Ighg1<+> PMID:9103199; 1 more
- Ighm (immunoglobulin heavy constant mu): Ighm<tm1Che>/Ighm<tm1Che> PMID:9590224
- Igk-J (immunoglobulin kappa chain, joining region): Igk-J<tm1Cog>/Igk-J<tm1Cog> PMID:16682638
- Ikbkb (inhibitor of kappaB kinase beta): Ikbkb<M1Btlr>/Ikbkb<+>; Ikbkb<M1Btlr>/Ikbkb<M1Btlr>
- Il2ra (interleukin 2 receptor, alpha chain): Il2ra<tm1Dw>/Il2ra<tm1Dw> PMID:7584142
- Il6st (interleukin 6 signal transducer): Il6st<tm1Thir>/Il6st<tm1Thir> PMID:10661409
- Ip6k2 (inositol hexaphosphate kinase 2): Ip6k2<tm1.1Snyd>/Ip6k2<tm1.1Snyd> PMID:24657168
- Irf4 (interferon regulatory factor 4): Irf4<tm1.1Rdf>/Irf4<tm1.1Rdf> PMID:16767092
- Itga4 (integrin alpha 4): Itga4<tm1Mgin>/Itga4<tm1Mgin> PMID:16470243
- Jchain (immunoglobulin joining chain): Jchain<tm3Tl>/Jchain<tm3Tl> PMID:10395687; Jchain<tm3Tl>/Jchain<+> PMID:10395687; Jchain<tm1Jse>/Jchain<tm1Jse> PMID:7500036
- Lax1 (lymphocyte transmembrane adaptor 1): Lax1<tm1Wz>/Lax1<tm1Wz> PMID:15843560
- Lbr (lamin B receptor): Lbr<lym3>/Lbr<lym3> PMID:22105998
- Ltbr (lymphotoxin B receptor): Ltbr<m1Btlr>/Ltbr<m1Btlr>
- Lyn (Lyn proto-oncogene, Src family tyrosine kinase): Lyn<tm1Tya>/Lyn<tm1Tya> PMID:7584145
- Madcam1 (mucosal vascular addressin cell adhesion molecule 1): Madcam1<tm1.2Nwag>/Madcam1<tm1.2Nwag> PMID:19450594
- Map3k14 (mitogen-activated protein kinase kinase kinase 14): Map3k14<tm1.2Gne>/Map3k14<tm1.2Gne> PMID:26116508
- Marchf1 (membrane associated ring-CH-type finger 1): Marchf1<tm1.1Sish>/Marchf1<tm1.1Sish> PMID:17255932
- Mir148a (microRNA 148a): Mir148a<tm2942.2Arte>/Mir148a<tm2942.2Arte> PMID:33336366
- Mir155 (microRNA 155): Mir155<tm1Brd>/Mir155<tm1Brd> PMID:17463290; Mir155<tm1.1Rsky>/Mir155<tm1.1Rsky> PMID:17463289
- Mr1 (major histocompatibility complex, class I-related): Mr1<tm1Gfn>/Mr1<tm1Gfn> PMID:12634786
- Ms4a1 (membrane-spanning 4-domains, subfamily A, member 1): Ms4a1<tm1Tft>/Ms4a1<tm1Tft> PMID:14688067
- Mtor (mechanistic target of rapamycin kinase): Mtor<tm1Lgm>/Mtor<tm1Lgm> PMID:21079150
- Mtss1 (MTSS I-BAR domain containing 1): Mtss1<Gt(CSC156)Byg>/Mtss1<Gt(CSC156)Byg> PMID:22081072
- Mxd1 (MAX dimerization protein 1): Mxd1<tm1Rne>/Mxd1<tm1Rne> PMID:9451002
- Myo1g (myosin IG): Myo1g<tm1.2Mfk>/Myo1g<tm1.2Mfk> PMID:24310084
- Nfatc1 (nuclear factor of activated T cells, cytoplasmic, calcineurin dependent 1): Nfatc1<tm1Glm>/Nfatc1<tm2Glm> PMID:9462518
- Nfatc2 (nuclear factor of activated T cells, cytoplasmic, calcineurin dependent 2): Nfatc2<tm1Srf>/Nfatc2<tm1Srf> PMID:9710223
- Nfkb1 (nuclear factor of kappa light polypeptide gene enhancer in B cells 1, p105): Nfkb1<tm1Bal>/Nfkb1<tm1Bal> PMID:16973390
- Pax5 (paired box 5): Pax5<tm1Mbu>/Pax5<tm1Mbu> PMID:17658281
- Pik3cd (phosphatidylinositol-4,5-bisphosphate 3-kinase catalytic subunit delta): Pik3cd<tm1Tnr>/Pik3cd<tm1Tnr> PMID:16114097
- Pik3r1 (phosphoinositide-3-kinase regulatory subunit 1): Pik3r1<tm1Tka>/Pik3r1<tm1Tka> PMID:16114097
- Plcg2 (phospholipase C, gamma 2): Plcg2<Ali5>/Plcg2<+> PMID:15845450; Plcg2<Ali5>/Plcg2<Ali5> PMID:15845450; Plcg2<tm1Jni>/Plcg2<tm1Jni> PMID:17030619
- Polh (polymerase (DNA directed), eta (RAD 30 related)): Polh<tm1Crey>/Polh<tm1Crey> PMID:15824086; Polh<tm1Fmh>/Polh<tm1Fmh> PMID:15939880
- Polq (polymerase (DNA directed), theta): Polq<tm1Jow>/Polq<tm1Jow> PMID:16172387
- Pparg (peroxisome proliferator activated receptor gamma): Pparg<tm1Tka>/Pparg<+> PMID:10549291
- Prkdc (protein kinase, DNA activated, catalytic polypeptide): Prkdc<m2Btlr>/Prkdc<m2Btlr>
- Prps2 (phosphoribosyl pyrophosphate synthetase 2): Prps2<tm1a(KOMP)Wtsi>/Y PMID:24855946
- Ptpn22 (protein tyrosine phosphatase, non-receptor type 22 (lymphoid)): Ptpn22<tm1.1Draw>/Ptpn22<tm1.1Draw> PMID:23619366; Ptpn22<tm1.1Draw>/Ptpn22<+> PMID:23619366
- Rag2 (recombination activating gene 2): Rag2<tm1Libo>/Rag2<tm1Libo> PMID:12871643; Rag2<tm1Avla>/Rag2<tm1Avla> PMID:17476358
- Rarres1 (retinoic acid receptor responder (tazarotene induced) 1): Rarres1<tm1.2Mhl>/Rarres1<tm1.2Mhl> PMID:35541897
- Rhbdf2 (rhomboid 5 homolog 2): Rhbdf2<tm1Mak>/Rhbdf2<tm1Mak> PMID:22246778
- Rragc (Ras-related GTP binding C): Rragc<em1Efe>/Rragc<+> PMID:34260908
- Rras2 (RAS oncogene related 2): Rras2<Gt(OST361011)Lex>/Rras2<Gt(OST361011)Lex> PMID:19561613
- S1pr1 (sphingosine-1-phosphate receptor 1): S1pr1<tm1Cys>/S1pr1<tm1Cys> PMID:21960637; S1pr1<tm1.1Cys>/S1pr1<tm1.1Cys> PMID:21960637
- S1pr3 (sphingosine-1-phosphate receptor 3): S1pr3<tm1Rlp>/S1pr3<tm1Rlp> PMID:15184895
- Sac3d1 (SAC3 domain containing 1): Sac3d1<tm1Hnaka>/Sac3d1<tm1Hnaka> PMID:18838617
- Sash3 (SAM and SH3 domain containing 3): Sash3<tm1Hlz>/Sash3<tm1Hlz> PMID:16227612
- Scarf1 (scavenger receptor class F, member 1): Scarf1<tm1Tkms>/Scarf1<tm1Tkms> PMID:23892722
- Sh2d3c (SH2 domain containing 3C): Sh2d3c<tm1Lex>/Sh2d3c<tm1Lex> PMID:20505138
- Sh3bp2 (SH3-domain binding protein 2): Sh3bp2<tm1Geha>/Sh3bp2<tm1Geha> PMID:16809760
- Spns2 (SPNS lysolipid transporter 2, sphingosine-1-phosphate): Spns2<tm1.2Nmoc>/Spns2<tm1.2Nmoc> PMID:22406534
- Sppl2a (signal peptide peptidase like 2A): Sppl2a<tm1Basc>/Sppl2a<tm1Basc> PMID:23267015
- Stat6 (signal transducer and activator of transcription 6): Stat6<tm1Jni>/Stat6<tm1Jni> PMID:8602264
- Stk4 (serine/threonine kinase 4): Stk4<tm1.1Kina>/Stk4<tm1.1Kina> PMID:19339990
- Syk (spleen tyrosine kinase): Syk<tm2.1(ZAP70)Fkfr>/Syk<tm2.1(ZAP70)Fkfr> PMID:22728826
- Tbc1d10c (TBC1 domain family, member 10c): Tbc1d10c<tm1.2Psou>/Tbc1d10c<tm1.2Psou> PMID:23109291
- Tdrd3 (tudor domain containing 3): Tdrd3<Gt(RRK474)Byg>/Tdrd3<Gt(RRK474)Byg> PMID:24507716
- Ticam1 (TIR domain containing adaptor molecule 1): Ticam1<tm1Aki>/Ticam1<tm1Aki> PMID:12855817
- Timd4 (T cell immunoglobulin and mucin domain containing 4): Timd4<tm1Kuch>/Timd4<tm1Kuch> PMID:20368430
- Tlr3 (toll-like receptor 3): Tlr3<tm1Flv>/Tlr3<tm1Flv> PMID:11607032
- Tlr7 (toll-like receptor 7): Tlr7<em2Anu>/Y PMID:35477763
- Tlr9 (toll-like receptor 9): Tlr9<tm1Aki>/Tlr9<tm1Aki> PMID:11130078
- Tnfaip8l2 (tumor necrosis factor, alpha-induced protein 8-like 2): Tnfaip8l2<tm1Yhcn>/Tnfaip8l2<tm1Yhcn> PMID:18455983
- Tnfrsf13c (tumor necrosis factor receptor superfamily, member 13c): Tnfrsf13c<tm1Mass>/Tnfrsf13c<tm1Mass> PMID:16973390
- Tnfsf13b (tumor necrosis factor (ligand) superfamily, member 13b): Tnfsf13b<tm1Cleg>/Tnfsf13b<tm1Cleg> PMID:11520463
- Was (Wiskott-Aldrich syndrome): Was<tm1Sbs>/Was<tm1Sbs> PMID:11493455; Was<tm1Sbs>/Was<tm1Sbs> PMID:22302739; Was<tm1Sbs>/Y PMID:22302739
- Zfp574 (zinc finger protein 574): Zfp574<em1Btlr>/Zfp574<em1Btlr> PMID:39047044
